resolution of meiotic recombination intermediates
Saccharomyces cerevisiae S288C, Gene Ontology annotations

The cleavage and rejoining of intermediates, such as Holliday junctions, formed during meiotic recombination to produce two intact molecules in which genetic material has been exchanged.

Identifier: GO:0000712
Parent terms: is a meiosis I cell cycle process; part of reciprocal meiotic recombination
Aspect: biological process
Evidence codes: IBA biological aspect of ancestor; IEA electronic annotation; IGI genetic interaction; IMP mutant phenotype

Genes annotated directly (3):
- CDC5 (polo kinase CDC5): involved in, IMP PMID:12717442
- MMS4 (Mms4p): involved in, IGI with MUS81 PMID:18691964; IGI with SGS1 PMID:18691964; IBA
- MUS81 (Mus81p): involved in, IGI with SGS1 PMID:18691964; IBA; IEA

Genes annotated directly: involved in, IBA (5):
MHF1, MHF2, HFM1, TOP2, RAD1
